Organism: Homo sapiens
Source: KEA3, GTEx.coexp library
Content: genes co-expressed with the kinase across GTEx samples

Co-expressed genes (300):
RNF39 ADGRF2P KRT1 SACK1C SH3GL1 THEM5 DGKA BPIFC CD1A MLANA GJB4 LTB4R2 PERP SP6 TET3 AATBC SDR42E1 ARHGEF19 MLIP-IT1 CAPNS2 ATXN3 CWH43 IGFL2 NIPAL4 VPS36
ANO9 PNPLA1 WNT7B AMMECR1 ANKRD35 NLRP10 MIDEAS IRX3 ZBTB7B DDX3Y SACK1B CDCA4 GJB5 LYPD6B ATP7A ALOXE3 SH2D3A ALDH3B2 IL20RB DLX3 CXCL14 ACVR1B KRT77 COL17A1 CDC42BPG
RORA OVCH2 PLA2G4F ALOX12B UTY FOXN1 GJB3 SPTSSB RDH13 PARD6G TMPRSS13 CD207 GTPBP3 OR5P2 IGSF3 TNFRSF19 SACK1G TMEM79 LINC01550 RAPGEFL1 BNIPL KDM5D TUFT1 PLEKHN1 IL36R
ACAD9 RPLP1 TBC1D10A HR SLC10A6 SBSN CTNNBIP1 EEF2K NECTIN4 KLF4 METRNL AHNAK2 DEGS1 ADGRF4 ZFY NIPAL2 ATP6V1C2 TYR LGALSL RNH1 KLRF2 KLF3 KRT73-AS1 TUT7 EFNB1
PGAP2 EFNA4 PGLYRP3 NOTCH1 SLC39A2 MIR205HG POU2F3 TANC1 TNFRSF18 PKP1 ABCA12 DSG1 COL7A1 TRIM29 GSDMC PIK3C2B STK24 CD99P1 CYP4F22 STARD5 TMEM134 PRKD2 TFAP2C SRY LRIT2
SERPINB5 IGFL3 CASZ1 MTA2 CARD14 CLEC2A TP53 RARG HS3ST6 RPS19 ZNF121 GPR87 POU3F1 IFFO2 KDM5A SEMA3F LAD1 MGME1 GRHL2 GATA3 PSAPL1 KLK7 IRX4 DSC1 DDB2
C3orf52 TINCR FAM110A CARD18 CBLC KLF5 DAPL1 DNMBP MAGI1-IT1 CASP14 MAP3K1 TMEM45A WNT3 TP63 TGM5 GAN TEN1 TNS4 KLF8 KRT80 KRT14 EDDM13 CDHR1 BARD1 ESRP1
TLCD3A IRF6 PLA2G4E RABEP2 CCL27 CLDN1 TRPM1 LRP4-AS1 EPHB3 SDR9C7 CYP27C1 LINC00640 EFNA3 LTB4R CCDC137 KCNK7 MPZL3 PLA2G2F SYTL1 CNOT2 SDC1 KRTDAP IL20RA TCHP SLC25A43
ZNF440 PLA2G4E-AS1 CPA4 CENPP ADAM15 CXADR TXLNGY KLC3 PROM2 GSDMA EPHX3 PGLYRP4 LIPK DEGS2 HLA-DQB2 INKA1 AJUBA GPNMB IDE PTBP3 CDX4 DSC3 TRIM35 PPP1R13L LINC00278
TTTY10 MAP3K6 SERPINB8 HNRNPA1P33 SERPINB7 VAV3 SPPL3 ZNF273 LAMB4 EGFR AADACL2 IL36RN ACVR2A DCT ATAD2B EXPH5 HOXC13-AS DMKN LINC02247 CASP2 RCC2 PKP3 LYPD5 LIPM RDH12
SAPCD1 N4BP1 POF1B REEP4 JUP SIK1 TMEM254 CERS3 LY6G6C BLMH OTULIN SERPINA12 BICD2 ELK4 ZNF800 TFAP2A RPS4Y1 OR5P3 KRT10 VANGL2 SLC35F2 WNT16 NKPD1 CD44 LGALS7
GAL3ST4 IL17RE LINC01254 KLK5 SPTLC3 RAB38 ARHGEF5 BTG1 UNC93A DSP ETV3 USP9Y SMAD5-AS1 TTTY14 WFDC5 SH3BP2 FLG LINC01805 ZNF750 CALML5 ACER1 RNF227 TMEM154 RPS6KB2 ACBD3-AS1

Kinase: PRKY (protein kinase Y-linked (pseudogene))
